# PMC2841545-gzq003.nxml--Specificity Screen SHC1 LYN LYN

Organism: Homo sapiens
Source: Enrichr library Rummagene kinases
Set type: gene sets mined from supplementary tables of open-access papers
Resource: https://rummagene.com/

Genes (12):
- SHC1 (SHC adaptor protein 1)
- GRB2 (growth factor receptor bound protein 2)
- BCAR3 (BCAR3 adaptor protein, NSP family member)
- NCK1 (NCK adaptor protein 1)
- BTK (Bruton tyrosine kinase)
- ABL2 (ABL proto-oncogene 2, non-receptor tyrosine kinase)
- VAV1 (vav guanine nucleotide exchange factor 1)
- LYN (LYN proto-oncogene, Src family tyrosine kinase)
- LCK (LCK proto-oncogene, Src family tyrosine kinase)
- FYN (FYN proto-oncogene, Src family tyrosine kinase)
- CRK (CRK proto-oncogene, adaptor protein)
- ABL1 (ABL proto-oncogene 1, non-receptor tyrosine kinase)

Study: PMC2841545
